Organism: Homo sapiens
Source: Enrichr library Jensen TISSUES (part 2 of 5)
Set type: genes or proteins expressed in a tissue or cell type
Resource: http://tissues.jensenlab.org/

Genes, continued:
CST11, CST2, CST3, CST4, CST5, CST8, CST9, CSTA, CSTB, CSTF1, CSTF2, CSTF3, CSTPP1, CT45A1, CT45A2, CT45A5, CT47A12, CT47A2, CT47B1, CT83, CTAGE1, CTAGE4, CTAGE8, CTBP1, CTBP2,
CTBS, CTC1, CTCF, CTDNEP1, CTDP1, CTDSP2, CTDSPL2, CTF1, CTH, CTHRC1, CTIF, CTNNA1, CTNNA2, CTNNA3, CTNNB1, CTNNBIP1, CTNNBL1, CTNND1, CTNND2, CTPS1, CTPS2, CTSA, CTSB, CTSC, CTSD,
CTSH, CTSL, CTSS, CTSV, CTSZ, CTTN, CTTNBP2, CTTNBP2NL, CTU2, CTXN1, CTXN2, CUEDC1, CUL1, CUL2, CUL3, CUL4B, CUL5, CUL7, CUL9, CUTC, CUX2, CWC22, CWC25, CWC27, CWF19L1,
CWH43, CX3CL1, CXADR, CXCL11, CXCL12, CXCL13, CXCL14, CXCR1, CXCR3, CXCR5, CXorf38, CXorf58, CXorf65, CXXC1, CXXC5, CYB561, CYB5A, CYB5B, CYB5D1, CYB5D2, CYB5R1, CYB5R2, CYB5R3, CYB5R4, CYB5R5,
CYBB, CYBC1, CYC1, CYCS, CYGB, CYLC1, CYLD, CYP19A1, CYP1A1, CYP1B1, CYP20A1, CYP24A1, CYP27A1, CYP2A13, CYP2A7, CYP2B6, CYP2C8, CYP2D6, CYP2E1, CYP2R1, CYP2U1, CYP2W1, CYP39A1, CYP46A1, CYP4B1,
CYP4F11, CYP4F2, CYP4F22, CYP4V2, CYP4X1, CYP4Z1, CYP7B1, CYREN, CYRIA, CYRIB, CYSLTR2, CYSRT1, CYSTM1, CYTH1, CYTH2, CYTH3, CYTIP, CYYR1, D2HGDH, D3DNK7, D6REZ9, DAAM1, DAAM2, DAB1, DAB2,
DACH2, DACT1, DACT2, DACT3, DAD1, DAG1, DALRD3, DAND5, DAOA, DAP3, DAPK1, DAPK3, DAPL1, DAPP1, DARS1, DARS2, DAW1, DAZAP1, DBF4, DBF4B, DBI, DBNDD1, DBNDD2, DBNL, DBR1,
DBT, DBX1, DBX2, DCAF1, DCAF11, DCAF12, DCAF12L1, DCAF12L2, DCAF13, DCAF16, DCAF17, DCAF4, DCAF4L2, DCAF5, DCAF7, DCAF8, DCAF8L1, DCAKD, DCBLD2, DCC, DCDC1, DCDC2, DCDC2B, DCDC2C, DCHS1,
DCHS2, DCLK1, DCLK3, DCLRE1A, DCN, DCP1B, DCP2, DCPH1, DCPS, DCST1, DCSTAMP, DCT, DCTD, DCTN1, DCTN2, DCTN3, DCTN4, DCTN5, DCTN6, DCTPP1, DCUN1D1, DCUN1D2, DCUN1D3, DCUN1D4, DCUN1D5,
DCXR, DDA1, DDAH1, DDB1, DDB2, DDC, DDHD1, DDHD2, DDI1, DDI2, DDIAS, DDIT4L, DDO, DDOST, DDRGK1, DDT, DDX1, DDX10, DDX17, DDX18, DDX19A, DDX19B, DDX20, DDX21, DDX23,
DDX24, DDX25, DDX27, DDX28, DDX39A, DDX3X, DDX3Y, DDX41, DDX42, DDX43, DDX46, DDX47, DDX49, DDX5, DDX51, DDX52, DDX53, DDX54, DDX55, DDX56, DDX59, DDX6, DDX60, DDX60L, DEAF1,
DECR1, DEDD2, DEF6, DEF8, DEFA1B, DEFA3, DEFA5, DEFB107B, DEFB108B, DEFB112, DEFB114, DEFB115, DEFB118, DEFB121, DEFB125, DEFB129, DEFB131A, DEFB133, DEGS1, DEK, DELE1, DEMA1, DENND1B, DENND1C, DENND2A,
DENND2B, DENND2C, DENND2D, DENND4B, DENND4C, DENND5A, DENND5B, DENND6B, DENR, DEPDC1, DEPDC4, DEPDC7, DEPP1, DEPTOR, DERL1, DERL2, DERL3, DESI1, DET1, DEUP1, DEXI, DFFA, DFFB, DGAT2, DGCR6,
DGCR6L, DGCR8, DGKD, DGKE, DGKH, DGKQ, DGKZ, DGLUCY, DGUOK, DHAS1, DHCR7, DHDDS, DHFR, DHFR2, DHH, DHODH, DHPS, DHRS1, DHRS11, DHRS12, DHRS3, DHRS7, DHRS7B, DHRS7C, DHRS9,
DHTKD1, DHX29, DHX30, DHX32, DHX34, DHX35, DHX36, DHX38, DHX40, DHX57, DHX58, DHX8, DHX9, DIABLO, DIAPH1, DIAPH2, DIAPH3, DICER1, DIDO1, DIMT1, DIP2B, DIP2C, DIP2C-AS1, DIPK1A, DIPK1C,
DIPK2A, DIPK2B, DIRAS1, DIRAS2, DIRAS3, DIS3, DIS3L, DIS3L2, DISC1, DISP3, DKC1, DKFZP666M039, DKFZP667F0711, DKFZP779J2370, DKK1, DKK2, DKK3, DKK4, DLAT, DLD, DLEC1, DLEU1, DLG1, DLG2, DLG4,
DLGAP1, DLGAP2, DLGAP4, DLGAP5, DLK1, DLL3, DLL4, DLST, DLX2, DLX3, DLX5, DLX6, DMAC1, DMAC2, DMAC2L, DMBX1, DMD, DMKN, DMP1, DMPK, DMRT2, DMRT3, DMRTA1, DMRTA2, DMRTB1,
DMTF1, DMTN, DMXL1, DMXL2, DNA2, DNAAF1, DNAAF10, DNAAF11, DNAAF2, DNAAF5, DNAAF6, DNAH1, DNAH10, DNAH11, DNAH14, DNAH17, DNAH3, DNAH5, DNAH6, DNAH7, DNAH8, DNAH9, DNAI1, DNAI2, DNAI4,
DNAI7, DNAJA1, DNAJA2, DNAJA3, DNAJA4, DNAJB1, DNAJB11, DNAJB12, DNAJB13, DNAJB14, DNAJB2, DNAJB4, DNAJB5, DNAJB6, DNAJB7, DNAJB8, DNAJB9, DNAJC1, DNAJC10, DNAJC12, DNAJC13, DNAJC14, DNAJC15, DNAJC16, DNAJC17,
DNAJC18, DNAJC19, DNAJC2, DNAJC21, DNAJC24, DNAJC27, DNAJC28, DNAJC3, DNAJC4, DNAJC5, DNAJC6, DNAJC7, DNAJC8, DNAJC9, DNAL1, DNAL4, DNALI1, DNASE1, DNASE1L2, DNASE1L3, DNASE2, DNM1, DNM1L, DNM2, DNMBP,
DNMT1, DNMT3A, DNMT3B, DNMT3L, DNPEP, DNPH1, DNTT, DNTTIP1, DNTTIP2, DOCK1, DOCK11, DOCK3, DOCK6, DOCK7, DOCK8, DOCK8-AS1, DOCK9, DOHH, DOK1, DOK4, DOK6, DOK7, DOLPP1, DOP1A, DOP1B,
DPAGT1, DPCD, DPEP2, DPH2, DPH3, DPH5, DPH6, DPH7, DPM1, DPM2, DPM3, DPP10, DPP7, DPP8, DPP9, DPPA2, DPPA3, DPPA4, DPPA5, DPY19L3, DPY30, DPYSL2, DPYSL3, DPYSL4, DPYSL5,
DQX1, DR1, DRAM1, DRAM2, DRAP1, DRAXIN, DRC10, DRC11, DRC12, DRC2, DRC3, DRC4, DRC5, DRC7, DRC8, DRC9, DRD1, DRD2, DRD5, DRG1, DRG2, DRICH1, DSC1, DSC2, DSC3,
DSCC1, DSCR8, DSE, DSG1, DSG2, DSG4, DSN1, DSP, DST, DSTN, DSTYK, DTD2, DTHD1, DTL, DTNB, DTNBP1, DTWD1, DTWD2, DTX1, DTX3, DTX3L, DTX4, DTYMK, DUOX1, DUOXA1,
DUOXA2, DUS2, DUS3L, DUS4L, DUSP1, DUSP10, DUSP11, DUSP12, DUSP14, DUSP16, DUSP18, DUSP19, DUSP22, DUSP23, DUSP26, DUSP28, DUSP29, DUSP6, DUT, DUXB, DVL1, DVL2, DVL3, DYDC1, DYDC2,
DYM, DYNAP, DYNC1H1, DYNC1I1, DYNC1I2, DYNC1LI1, DYNC2H1, DYNC2I1, DYNC2I2, DYNC2LI1, DYNLRB1, DYNLRB2, DYNLT2, DYNLT2B, DYNLT3, DYNLT4, DYRK1A, DYRK1B, DYRK2, DYRK4, DZANK1, DZIP1, DZIP1L, DZIP3, E2F1,
E2F4, E7EMW9, E7EN36, E7ENT1, E7EP86, E7EPV4, E7ERG0, E9PJI5, EAF2, EAPP, EARS2, EBAG9, EBI3, EBNA1BP2, EBPL, ECE1, ECE2, ECH1, ECHDC1, ECHDC2, ECHDC3, ECHS1, ECI1, ECI2, ECM1,
ECM2, ECPAS, ECRG4, ECSIT, EDA, EDA2R, EDAR, EDARADD, EDC3, EDC4, EDDM3A, EDDM3B, EDEM1, EDEM2, EDEM3, EDF1, EDIL3, EDN1, EDNRA, EDNRB, EDRF1, EEA1, EED, EEF1A1, EEF1A2,
EEF1AKMT1, EEF1AKMT2, EEF1AKMT3, EEF1B2, EEF1D, EEF1E1, EEF2, EEF2K, EEF2KMT, EEIG2, EFCAB10, EFCAB12, EFCAB13, EFCAB14, EFCAB3, EFCAB5, EFCAB6, EFCAB7, EFCAB8, EFCC1, EFEMP2, EFHC1, EFHC2, EFHD1, EFL1,
EFNA1, EFNA2, EFNA5, EFNB1, EFNB2, EFR3A, EFS, EFTUD2, EGFL7, EGFR, EGLN1, EGR1, EGR3, EGR4, EHBP1, EHD2, EHD4, EHF, EHHADH, EI24, EID2, EID2B, EIF1AD, EIF2A, EIF2AK1,
EIF2AK2, EIF2AK3, EIF2AK4, EIF2B1, EIF2B2, EIF2B3, EIF2B4, EIF2B5, EIF2D, EIF2S1, EIF2S2, EIF3A, EIF3B, EIF3C, EIF3CL, EIF3D, EIF3E, EIF3G, EIF3H, EIF3I, EIF3J, EIF3K, EIF3L, EIF3M, EIF4A1,
EIF4A2, EIF4A3, EIF4B, EIF4E, EIF4E3, EIF4EBP1, EIF4EBP2, EIF4EBP3, EIF4ENIF1, EIF4G1, EIF4G2, EIF4G3, EIF4H, EIF5, EIF5A, EIF5A2, EIF5B, EIPR1, ELAC2, ELAPOR1, ELAVL1, ELF1, ELF2, ELF3, ELF4,
ELK1, ELK4, ELL2, ELL3, ELMO2, ELMO3, ELMOD1, ELMOD2, ELMOD3, ELN, ELOA, ELOA2, ELOA3BP, ELOA3P, ELOF1, ELOVL1, ELOVL2, ELOVL3, ELOVL5, ELOVL6, ELOVL7, ELP2, ELP3, ELP4, ELP5,
ELSPBP1, EMC1, EMC10, EMC2, EMC3, EMC6, EMC7, EMC9, EMCN, EMD, EME1, EME2, EMILIN2, EMILIN3, EML1, EML2, EML4, EML5, EMP2, EMSY, EMX1, EN1, EN2, ENAH, ENAM,
ENC1, ENDOD1, ENDOG, ENDOU, ENG, ENGASE, ENHO, ENKD1, ENKUR, ENO1, ENO2, ENO3, ENO4, ENOPH1, ENOSF1, ENOX1, ENPP2, ENPP4, ENPP5, ENSA, ENTHD1, ENTPD1, ENTPD2, ENTPD4, ENTPD5,
ENTPD6, ENTPD7, ENTPD8, ENTR1, ENTREP1, ENTREP2, ENTREP3, ENY2, EOGT, EOLA1, EOMES, EP300, EP400, EPAS1, EPB41L1, EPB41L2, EPB41L4A, EPB41L4B, EPB41L5, EPC2, EPCAM, EPCIP, EPDR1, EPG5, EPGN,
EPHA1, EPHA10, EPHA2, EPHA3, EPHA6, EPHA7, EPHA8, EPHB2, EPHB4, EPHX1, EPHX2, EPHX3, EPHX4, EPN3, EPO, EPRS1, EPS15, EPS15L1, EPS8, EPS8L1, EPS8L2, EPS8L3, EPSTI1, EPX, EPYC,
ERAL1, ERAP1, ERAP2, ERBB2, ERBB3, ERBB4, ERC1, ERC2, ERCC1, ERCC2, ERCC3, ERCC4, ERCC5, ERCC6L, ERCC6L2, EREG, ERG, ERG28, ERGIC1, ERGIC2, ERGIC3, ERH, ERI1, ERI2, ERI3,
ERICH1, ERICH2, ERICH3, ERICH4, ERICH5, ERICH6B, ERLEC1, ERLIN1, ERLIN2, ERMAP, ERMARD, ERMP1, ERN1, ERO1A, ERO1B, ERP29, ERP44, ERRFI1, ERVFRD-1, ESAM, ESCO1, ESD, ESF1, ESM1, ESPL1,
ESPN, ESR2, ESRP1, ESRP2, ESRRG, ESS2, ESYT2, ESYT3, ETAA1, ETF1, ETFA, ETFB, ETFBKMT, ETFDH, ETHE1, ETNK1, ETNK2, ETNPPL, ETV3, ETV4, ETV5, ETV6, EVA1A, EVA1B, EVA1C,
EVC, EVC2, EVI2A, EVI2B, EVI5, EVI5L, EVL, EVPL, EVX2, EWSR1, EXD2, EXD3, EXO5, EXOC1, EXOC2, EXOC3-AS1, EXOC3L1, EXOC3L2, EXOC3L4, EXOC4, EXOC5, EXOC6, EXOC6B, EXOC7, EXOC8,
EXOG, EXOSC1, EXOSC10, EXOSC2, EXOSC3, EXOSC4, EXOSC7, EXOSC8, EXOSC9, EXTL1, EXTL3, EYA2, EYA4, EZH2, EZHIP, EZR, F11R, F2, F2R, F2RL1, F2Z313, F3, F5H2M6, F5H5A5, F5H7K9,
F5H898, F7, F8, F8WD29, F8WER4, FAAH, FAAH2, FAAP100, FAAP20, FAAP24, FABP12, FABP3, FABP5, FABP7, FADD, FADS1, FADS2, FADS6, FAF1, FAHD1, FAHD2A, FAHD2B, FAIM, FAIM2, FAM107B,
FAM110B, FAM110C, FAM110D, FAM111A, FAM114A2, FAM117A, FAM117B, FAM120A, FAM120AOS, FAM120B, FAM120C, FAM124B, FAM131A, FAM135A, FAM135B, FAM13A, FAM13B, FAM13C, FAM149A, FAM149B1, FAM151B, FAM153A, FAM153B, FAM153CP, FAM156A,
FAM161A, FAM161B, FAM162B, FAM163A, FAM167A, FAM167A-AS1, FAM167B, FAM169BP, FAM170A, FAM170B, FAM171A1, FAM171A2, FAM171B, FAM174A, FAM174B, FAM174C, FAM177A1, FAM177B, FAM180A, FAM181A, FAM182B, FAM184A, FAM184B, FAM185A, FAM186A,
FAM186B, FAM187B, FAM193A, FAM193B, FAM194C, FAM199X, FAM204A, FAM209A, FAM20A, FAM20B, FAM20C, FAM216A, FAM216B, FAM217A, FAM217B, FAM219A, FAM21D, FAM221A, FAM221B, FAM222A, FAM222B, FAM227A, FAM229B, FAM234B, FAM241A,
FAM241B, FAM24A, FAM24B, FAM25G, FAM27B, FAM27C, FAM27D1, FAM32A, FAM3A, FAM3B, FAM3C, FAM3D, FAM43B, FAM47B, FAM47E, FAM50A, FAM53A, FAM53B, FAM53C, FAM76A, FAM78A, FAM78B, FAM81A, FAM86B1, FAM86B2,
FAM89A, FAM91A1, FAM9A, FAM9B, FAM9C, FANCB, FANCC, FANCE, FANCG, FANCI, FANCL, FANK1, FAP, FAR1, FAR2, FARP2, FARS2, FARSA, FARSB, FAS, FASLG, FASN, FASTK, FASTKD1, FASTKD3,
FASTKD5, FAT1, FAT2, FAT3, FAT4, FAU, FAXC, FAXDC2, FBF1, FBH1, FBLN1, FBLN2, FBLN7, FBN1, FBP1, FBRS, FBRSL1, FBXL13, FBXL14, FBXL17, FBXL20, FBXL22, FBXL4, FBXL8, FBXO16,
FBXO24, FBXO27, FBXO31, FBXO33, FBXO34, FBXO38, FBXO42, FBXO43, FBXO44, FBXO45, FBXO47, FBXO5, FBXO6, FBXO7, FBXO8, FBXW10, FBXW10B, FBXW5, FBXW7, FBXW9, FCAR, FCER1G, FCF1, FCGBP, FCGR2A,
FCGR2B, FCGRT, FCHO1, FCHO2, FCHSD1, FCHSD2, FCMR, FCRL2, FCRL3, FCRL5, FCRLA, FCRLB, FCSK, FDFT1, FDPS, FDX1, FDXR, FECH, FEM1A, FEM1B, FEM1C, FEN1, FER, FER1L6, FERMT1,
FERMT2, FERRY3, FES, FETUB, FEZ1, FEZ2, FFAR2, FFAR3, FFAR4, FGA, FGB, FGD5, FGD6, FGF1, FGF10, FGF17, FGF19, FGF3, FGF4, FGF5, FGF7, FGF9, FGFBP2, FGFR1, FGFR1OP2,
FGFR2, FGFR4, FGFRL1, FGL1, FGL2, FGR, FH, FHAD1, FHDC1, FHIP1A, FHIP1B, FHIP2A, FHIP2B, FHIT, FHL1, FHL2, FHL5, FHOD3, FIBCD1, FIBIN, FIBP, FICD, FIG4, FIGN, FIGNL1,
FILIP1, FILIP1L, FIMP1, FIP1L1, FIRRM, FIS1, FITM1, FJX1, FKBP10, FKBP14, FKBP15, FKBP1A, FKBP1B, FKBP1C, FKBP2, FKBP3, FKBP4, FKBP5, FKBP6, FKBP7, FKBP8, FKBP9, FKSG49, FKTN, FLACC1,
FLAD1, FLCN, FLG2, FLII, FLJ22184, FLNA, FLNB, FLOT2, FLRT1, FLRT3, FLT1, FLT3, FLT3LG, FLVCR1, FLVCR2, FLYWCH1, FMC1, FMN2, FMNL2, FMNL3, FMO1, FMO2, FMO3, FMO4, FMO5,
FMR1, FMR1NB, FN1, FN3K, FNBP1, FNBP4, FNDC1, FNDC11, FNDC3A, FNDC3B, FNDC4, FNDC5, FNDC7, FNDC8, FNDC9, FNIP1, FNIP2, FNTA, FOCAD, FOS, FOSB, FOSL2, FOXA1, FOXA2, FOXA3,
FOXC1, FOXD3, FOXD4, FOXD4L1, FOXD4L3, FOXD4L4, FOXD4L5, FOXD4L6, FOXF1, FOXJ1, FOXJ2, FOXK2, FOXM1, FOXN1, FOXN3, FOXN4, FOXO1, FOXO3, FOXP1, FOXP2, FOXP4, FOXQ1, FOXRED1, FOXRED2, FPGS,
FPR1, FRA10AC1, FRAS1, FRAT1, FRAT2, FRG2, FRG2B, FRG2C, FRK, FRMD1, FRMD3, FRMD4A, FRMD4B, FRMD5, FRMD6, FRMD7, FRMD8, FRMPD1, FRMPD4, FRRS1, FRS3, FRY, FRYL, FRZB, FSAF1,
FSCN1, FSD1L, FSD2, FSIP1, FSIP2, FST, FSTL1, FSTL3, FSTL4, FSTL5, FTCD, FTH1, FTL, FTO, FTSJ1, FTSJ3, FUBP1, FUCA1, FUCA2, FUNDC1, FUOM, FURIN, FUS, FUT2, FUT3,
FUT5, FUT6, FUT8, FUZ, FXN, FXR1, FXR2, FXYD2, FXYD3, FXYD4, FXYD5, FXYD7, FYB1, FYB2, FYCO1, FYN, FZD1, FZD2, FZD3, FZD4, FZD5, FZD6, FZD8, G0S2, G3BP1,
G3BP2, G5E942, G5E958, G5E9X9, G6PD, GAA, GAB2, GAB3, GAB4, GABARAPL2, GABARAPL3, GABBR2, GABPA, GABPB1, GABPB2, GABRA2, GABRA4, GABRA6, GABRB1, GABRB2, GABRD, GABRE, GABRG3, GABRP, GABRR2,
GAD1, GAD2, GADD45B, GADD45G, GADD45GIP1, GAK, GAL3ST1, GAL3ST4, GALC, GALE, GALK1, GALK2, GALM, GALNS, GALNT1, GALNT10, GALNT11, GALNT12, GALNT13, GALNT15, GALNT16, GALNT18, GALNT2, GALNT3, GALNT5,
GALNT6, GALNT7, GALNT8, GALNTL5, GALP, GALR2, GALT, GANAB, GANC, GAP43, GAPDH, GAPT, GAPVD1, GAR1, GAREM1, GARIN1A, GARIN1B, GARIN2, GARIN3, GARIN4, GARIN5A, GARIN5B, GARIN6, GARNL3, GARRE1,
GARS1, GART, GAS2L2, GAS2L3, GASK1B, GATA1, GATA2, GATA3, GATA4, GATA6, GATAD1, GATAD2A, GATAD2B, GATB, GATC, GATD1, GBA1, GBA2, GBE1, GBF1, GBGT1, GBP2, GBP3, GBP4, GBP7,
GC, GCA, GCAT, GCC1, GCC2, GCDH, GCG, GCH1, GCHFR, GCK, GCKR, GCLC, GCLM, GCM2, GCN1, GCNT1, GCNT2, GCNT3, GCNT4, GCNT7, GCSAM, GCSAML, GCSH, GDA, GDAP1,
GDAP2, GDF10, GDF2, GDF5, GDI1, GDI2, GDNF, GDPD2, GDPD3, GEM, GEMIN2, GEMIN5, GEMIN6, GEMIN8, GEN1, GET1, GET3, GET4, GFER, GFI1, GFI1B, GFM1, GFM2, GFOD1, GFOD2,
GFPT2, GFRA2, GFRA3, GFRAL, GFUS, GGA1, GGA2, GGCT, GGCX, GGH, GGN, GGNBP1, GGNBP2, GGT1, GGT2P, GGT5, GGT6, GGT7, GGTLC1, GGTLC2, GGTLC3, GHDC, GHITM, GID4, GID8,
GIGYF1, GIGYF2, GIMAP1, GIMAP2, GIMAP4, GIMAP5, GIMAP6, GIMAP7, GIMAP8, GINM1, GINS1, GINS2, GINS4, GIP, GIPC1, GIPC2, GIPC3, GIT1, GIT2, GJA10, GJA5, GJA9, GJB1, GJB2, GJB5,
GJB6, GJC3, GJD2, GJD3, GJD4, GK, GK2, GK5, GKAP1, GLA, GLB1, GLB1L, GLB1L2, GLCCI1, GLCE, GLDN, GLE1, GLG1, GLI1, GLI2, GLI3, GLIPR1, GLIPR1L2, GLIPR2, GLIS1,
GLIS3, GLMN, GLO1, GLOD4, GLOD5, GLP2R, GLRA1, GLRA4, GLRB, GLRX, GLRX2, GLRX3, GLRX5, GLS2, GLT1D1, GLT6D1, GLT8D1, GLTP, GLUD1, GLUD2, GLUL, GLYATL2, GLYATL3, GLYCTK, GLYR1,
GMCL1, GMDS, GMEB1, GMEB2, GMFB, GMFG, GMIP, GMNN, GMPPA, GMPPB, GMPR, GMPR2, GNA12, GNA13, GNA15, GNAI1, GNAI2, GNAL, GNAO1, GNAQ, GNAS, GNAT2, GNB1, GNB1L, GNB2,
GNB3, GNB4, GNB5, GNE, GNG12, GNG2, GNG5, GNG5B, GNL3, GNL3L, GNMT, GNPDA1, GNPDA2, GNPNAT1, GNPTAB, GNPTG, GNRH1, GNRH2, GNS, GOLGA1, GOLGA2, GOLGA3, GOLGA4, GOLGA5, GOLGA6L1,
GOLGA6L6, GOLGA7, GOLGA7B, GOLGA8N, GOLGA8O, GOLGA8Q, GOLGA8R, GOLGB1, GOLIM4, GOLM1, GOLM2, GOLPH3, GOLPH3L, GOLT1B, GON4L, GON7, GOPC, GORAB, GORASP1, GORASP2, GOSR1, GOSR2, GOT1L1, GOT2, GP1BA,
GP2, GP6, GPALPP1, GPAM, GPAT2, GPAT3, GPAT4, GPATCH1, GPATCH11, GPATCH2, GPATCH2L, GPATCH3, GPATCH4, GPATCH8, GPBAR1, GPBP1, GPBP1L1, GPC1, GPC2, GPC3, GPC4, GPC5, GPC6, GPCPD1, GPD1,
GPD2, GPER1, GPHN, GPI, GPKOW, GPLD1, GPM6A, GPM6B, GPN3, GPNMB, GPR101, GPR107, GPR132, GPR135, GPR137B, GPR137C, GPR139, GPR149, GPR150, GPR152, GPR153, GPR155, GPR156, GPR157, GPR158,
GPR160, GPR161, GPR173, GPR174, GPR176, GPR179, GPR180, GPR183, GPR19, GPR21, GPR22, GPR27, GPR31, GPR34, GPR4, GPR45, GPR50, GPR61, GPR62, GPR63, GPR78, GPR82, GPR83, GPR88, GPRASP1,
GPRASP2, GPRC5A, GPRC5C, GPRIN1, GPRIN2, GPRIN3, GPSM2, GPT, GPT2, GPX1, GPX2, GPX3, GPX4, GPX7, GPX8, GRAMD1A, GRAMD1B, GRAMD2A, GRAMD2B, GRAMD4, GRAP, GRAP2, GRB10, GRB14, GRB2,
GRB7, GREB1, GREB1L, GREM2, GRHL1, GRHL2, GRHPR, GRIA2, GRIA3, GRID2, GRIK1, GRIK1-AS2, GRIK2, GRIN1, GRIN2A, GRIN2C, GRIN2D, GRINA, GRIP1, GRIPAP1, GRK2, GRK3, GRK4, GRK5, GRK6,
GRK7, GRM1, GRM3, GRM4, GRM5, GRM7, GRN, GRP, GRPEL1, GRPEL2, GRSF1, GRTP1, GRWD1, GRXCR1, GSAP, GSC2, GSDMA, GSDMB, GSDMC, GSDMD, GSDME, GSK3A, GSK3B, GSKIP, GSN,
GSPT1, GSPT2, GSR, GSTA1, GSTA2, GSTA3, GSTA4, GSTA5, GSTCD, GSTK1, GSTM1, GSTM2, GSTM3, GSTM4, GSTM5, GSTO2, GSTP1, GSTT1, GSTT2B, GSTZ1, GSX1, GTF2B, GTF2E1, GTF2E2, GTF2F1,
GTF2F2, GTF2H1, GTF2H3, GTF2I, GTF2IRD1, GTF3A, GTF3C1, GTF3C6, GTPBP1, GTPBP2, GTPBP3, GTPBP4, GTPBP6, GTPBP8, GTSE1, GTSF1L, GUCA1B, GUCA1C, GUCY1A1, GUCY1A2, GUCY1B1, GUCY2C, GUCY2F, GUF1, GUK1,
GULP1, GUSB, GYG2, GYPC, GYS1, GYS2, GZMA, H0Y5Z1, H0Y6H1, H0Y6Q5, H1-0, H1-1, H1-10, H1-2, H1-3, H1-4, H1-5, H1-7, H1-8, H2AC1, H2AC12, H2AC14, H2AC17, H2AC19, H2AC20,
H2AC21, H2AC25, H2AC6, H2AC7, H2AC8, H2AP, H2AX, H2AZ1, H2AZ2, H2BC1, H2BC11, H2BC12, H2BC13, H2BC14, H2BC15, H2BC17, H2BC18, H2BC21, H2BC26, H2BC3, H2BC5, H2BC7, H2BC9, H2BW1, H2BW2,
H3-3A, H3-4, H3-5, H3BQZ7, H3C10, H3C15, H4C13, H4C7, H6PD, H7BYR5, HAAO, HABP2, HABP4, HACD2, HACD3, HACL1, HADHA, HADHB, HAGH, HAL, HAND2, HAO1, HAP1, HAPLN3, HAPLN4,
HARBI1, HARS1, HARS2, HAS1, HASPIN, HAT1, HAUS1, HAUS2, HAUS3, HAUS4, HAUS5, HAUS6, HAUS7, HAUS8, HAVCR2, HAX1, HBA1, HBP1, HBS1L, HCAR2, HCCS, HCFC1, HCFC2, HCK, HCRT,
HCST, HDAC1, HDAC10, HDAC2, HDAC3, HDAC4, HDAC5, HDAC6, HDAC7, HDAC9, HDC, HDDC2, HDDC3, HDGF, HDGFL2, HDGFL3, HDHD2, HDHD3, HDHD5, HDLBP, HDX, HEATR3, HEATR4, HEATR5B, HEATR6,
HEATR9, HEBP1, HEBP2, HECA, HECTD1, HECTD2, HECTD4, HECW1, HECW2, HEG1, HELLS, HELQ, HELT, HELZ, HEMGN, HEMK1, HEMK2, HEPACAM2, HEPH, HEPN1, HERC2, HERC3, HERPUD1, HERPUD2, HES2,
HES3, HES6, HESX1, HEXA, HEXD, HEXIM1, HEXIM2, HEY2, HFE, HFM1, HGF, HGH1, HGS, HGSNAT, HHAT, HHIP, HHLA2, HIBADH, HIBCH, HIC2, HID1, HIF1A, HIF1AN, HIF3A, HIGD1B,
HIGD2A, HIGD2B, HIKESHI, HINFP, HINT2, HINT3, HIP1, HIP1R, HIPK1, HIPK2, HIPK3, HIRIP3, HIVEP1, HIVEP2, HJURP, HJV, HK1, HK2, HK3, HKDC1, HLCS, HLTF, HLX, HMBOX1, HMCES,
HMCN1, HMCN2, HMGA1, HMGA2, HMGB1, HMGB2, HMGB3, HMGCL, HMGCLL1, HMGCR, HMGCS1, HMGCS2, HMGN1, HMGN2, HMGN3, HMGN5, HMMR, HMOX2, HMX2, HNF1A, HNF4A, HNF4G, HNMT, HNRNPA0, HNRNPA2B1,
HNRNPA3, HNRNPAB, HNRNPC, HNRNPD, HNRNPDL, HNRNPF, HNRNPH1, HNRNPK, HNRNPL, HNRNPLL, HNRNPM, HNRNPR, HNRNPU, HNRNPUL1, HNRNPUL2, HOATZ, HOGA1, HOMER2, HOMEZ, HOOK1, HOOK2, HOOK3, HOPX, HORMAD1, HOXA1,
HOXA2, HOXA4, HOXA5, HOXA6, HOXA9, HOXB1, HOXB6, HOXB9, HOXC10, HOXC11, HOXC5, HOXC8, HP1BP3, HPCA, HPCAL1, HPD, HPDL, HPF1, HPGD, HPN, HPRT1, HPS1, HPS3, HPS4, HPS5,
HPS6, HPSE, HPSE2, HRAS, HRH1, HRH4, HRK, HRNR, HROB, HS1BP3, HS2ST1, HS3ST1, HS3ST2, HS3ST5, HS6ST2, HS6ST3, HSBP1, HSBP1L1, HSCB, HSD11B1, HSD17B10, HSD17B11, HSD17B12, HSD17B14, HSD17B2,
HSD17B4, HSD17B6, HSD17B7, HSD3B1, HSD3B2, HSDL2, HSDL2-AS1, HSF1, HSF5, HSFX2, HSP90AA1, HSP90AB1, HSP90B1, HSPA12A, HSPA12B, HSPA13, HSPA14, HSPA2, HSPA4, HSPA4L, HSPA5, HSPA6, HSPA8, HSPA9, HSPB1,
HSPB6, HSPB7, HSPB8, HSPBAP1, HSPBP1, HSPD1, HSPE1, HSPG2, HSPH1, HTATIP2, HTATSF1, HTR1A, HTR1D, HTR1E, HTR1F, HTR2B, HTR2C, HTR3B, HTR4, HTR5A, HTR7, HTRA1, HTRA2, HTRA3, HTT,
HUNK, HUS1, HUWE1, HYAL1, HYAL4, HYCC1, HYCC2, HYDIN, HYI, HYKK, HYLS1, HYPK, I3L0F6, I3L0H9, I3L2F9, IARS1, IARS2, IBA57-DT, IBTK, ICA1, ICA1L, ICAM1, ICAM5, ICE1, ICE2,
ICMT, ICOS, ICOSLG, ID1, ID2, ID3, ID4, IDE, IDH1, IDH2, IDH3A, IDH3B, IDH3G, IDI1, IDI2, IDO1, IDUA, IER3IP1, IER5, IFFO2, IFI16, IFI27L2, IFI30, IFI44, IFI44L,
IFI6, IFIH1, IFIT1, IFIT3, IFITM1, IFITM2, IFITM3, IFITM5, IFNA1, IFNA10, IFNA13, IFNA14, IFNA16, IFNA17, IFNA2, IFNA21, IFNA4, IFNA5, IFNA6, IFNA7, IFNA8, IFNAR1, IFNB1, IFNG, IFNGR1,
IFNGR2, IFNLR1, IFRD1, IFRD2, IFT122, IFT140, IFT20, IFT22, IFT25, IFT27, IFT38, IFT43, IFT46, IFT54, IFT56, IFT57, IFT70A, IFT70B, IFT74, IFT80, IFT81, IFT88, IGBP1, IGDCC3, IGF1,
IGF1R, IGF2, IGF2BP1, IGF2BP2, IGF2BP2-AS1, IGF2BP3, IGF2R, IGFALS, IGFBP3, IGFBP4, IGFBP5, IGFBP7, IGFBPL1, IGFL4, IGFLR1, IGIP, IGLON5, IGSF1, IGSF11, IGSF22, IGSF23, IGSF3, IGSF9, IGSF9B, IHO1,
IK, IKBIP, IKBKB, IKBKE, IKBKG, IKZF2, IKZF3, IKZF4, IL10, IL10RB, IL11RA, IL12A, IL12RB2, IL13, IL13RA1, IL15RA, IL17C, IL17D, IL17RA, IL17RC, IL17RD, IL17RE, IL18, IL18BP, IL18R1,
IL1A, IL1R1, IL1RAP, IL1RAPL1, IL1RAPL2, IL1RN, IL2, IL20RA, IL20RB, IL21R, IL22RA1, IL22RA2, IL23A, IL25, IL32, IL33, IL33R, IL36A, IL36B, IL36R, IL36RN, IL37, IL3RA, IL40, IL4I1,
IL4R, IL5, IL5RA, IL6ST, IL7, IL7R, IL9R, ILDR1, ILDR2, ILF2, ILK, ILKAP, ILRUN, IMMP1L, IMMP2L, IMMT, IMPA1, IMPACT, IMPDH1, IMPDH2, INA, INAVA, INCA1, INF2, ING1,
ING2, ING3, ING4, ING5, INHA, INHBA, INHBB, INIP, INKA2, INO80C, INO80D, INO80E, INPP1, INPP4A, INPP4B, INPP5A, INPP5B, INPPL1, INSIG2, INSM2, INSR, INSRR, INSYN2B, INTS1, INTS10

Gene set: Bronchus
